Organism: Caenorhabditis elegans
Source: WormEnrichr library GO Biological Process 2018
Set type: genes annotated to a Gene Ontology biological process

Genes (62):
arl-13, arl-3, arl-6, bbs-1, bbs-2, bbs-8, C18B2.5, ccep-290, che-10, che-11, che-12, che-13, che-2, che-3, daf-10, daf-11, dlc-1, dlc-2, dlc-3, dlc-4, dlc-5, dyf-11, dyf-19, dyf-2, dyf-3,
dyf-5, dyf-6, F09G8.5, F52B5.2, fkh-2, grdn-1, hyls-1, ifta-1, jbts-14, klp-20, mks-1, mks-2, mks-3, mks-5, mks-6, mksr-1, mksr-2, nphp-1, nphp-4, odr-3, osm-1, osm-12, osm-3, osm-5, osm-6,
ptp-8, rab-28, rilp-1, tmem-107, tmem-17, tmem-218, tmem-231, unc-101, unc-119, unc-59, unc-61, xbx-1

Gene set: cilium assembly (GO:0060271)
